Compound: 1-[4-(4-Aminothieno[2,3-D]pyrimidin-5-Yl)phenyl]-3-[2-Fluoro-5-(Trifluoromethyl)phenyl]urea
Species: Homo sapiens
Database: DSigDB
Evidence: kinase inhibitor profiling, Roche panel

Targets (10):
- RET (ret proto-oncogene): Ki 10.0 nM
- FLT1 (fms related receptor tyrosine kinase 1): Ki 2.51189 nM
- NTRK1 (neurotrophic receptor tyrosine kinase 1): Ki 10.0 nM
- NTRK2 (neurotrophic receptor tyrosine kinase 2): Ki 12.5893 nM
- FRK (fyn related Src family tyrosine kinase): Ki 5.01187 nM
- ALK (ALK receptor tyrosine kinase): Ki 12.5893 nM
- FLT3 (fms related receptor tyrosine kinase 3): Ki 1.99526 nM
- AXL (AXL receptor tyrosine kinase): Ki 1.25893 nM
- HIPK4 (homeodomain interacting protein kinase 4): Ki 12.5893 nM
- NTRK3 (neurotrophic receptor tyrosine kinase 3): Ki 2.51189 nM
